GO term: mannose-1-phosphate guanylyltransferase (GTP) activity
Species: Canis lupus familiaris
Database: Gene Ontology annotations
Description: Catalysis of the reaction: alpha-D-mannose 1-phosphate + GTP = diphosphate + GDP-alpha-D-mannose.
Identifier: GO:0004475
Synonyms: GTP:mannose-1-phosphate guanylyltransferase activity
Parent terms: is a guanylyltransferase activity
Aspect: molecular function
Evidence codes: IBA biological aspect of ancestor; IEA electronic annotation

Genes annotated directly (1):
- GMPPB (GDP-mannose pyrophosphorylase B): enables, IEA; IBA
